Organism: Mus musculus
Source: Mouse Genome Informatics, Mammalian Phenotype annotations of single-gene genotypes

Genes whose perturbation gives this phenotype (4):
- Anxa7 (annexin A7): Anxa7<tm1Pll>/Anxa7<+> PMID:32923441
- Fkbp4 (FK506 binding protein 4): Fkbp4<tm1Dvds>/Fkbp4<tm1Dvds> PMID:16176985
- Greb1 (gene regulated by estrogen in breast cancer protein): Greb1<em1Rkom>/Greb1<em1Rkom> PMID:38431630
- Lif (leukemia inhibitory factor): Lif<tm1Phb>/Lif<tm1Phb> PMID:10935540

Phenotype: abnormal uterine receptivity
any alteration in the time sensitive process of uterine differentiation that occurs in response to implantation competent blastocysts and precedes and is necessary for embryo implantation
Identifier: MP:0009662
Parent terms: is a abnormal uterine environment
